Organism: Mus musculus
Source: miEAA, GO Annotations indirect mature

microRNAs (3):
- mmu-miR-181a-5p
- mmu-miR-503-5p
- mmu-miR-9-5p

microRNA set: intracellular water homeostasis (GO:0009992)
